Organism: Homo sapiens
Source: Probes & Drugs

Targets (13):
- ALDH1A1 (aldehyde dehydrogenase 1 family member A1): biochemical pActivity 4.4
- ALOX15 (arachidonate 15-lipoxygenase): biochemical pActivity 5.5
- MAPK1 (mitogen-activated protein kinase 1): biochemical pActivity 4.4
- MAPT (microtubule associated protein tau): biochemical pActivity 5.2
- NFKB1 (nuclear factor kappa B subunit 1): biochemical pActivity 5.89
- NFKB2 (nuclear factor kappa B subunit 2): biochemical pActivity 5.89
- NPC1 (NPC intracellular cholesterol transporter 1): biochemical pActivity 5.65
- PHKA2 (phosphorylase kinase regulatory subunit alpha 2): biochemical pActivity 4.75
- RAB9A (RAB9A, member RAS oncogene family): biochemical pActivity 5.9
- RELA (RELA proto-oncogene, NF-kB subunit): biochemical pActivity 5.89
- RORC (RAR related orphan receptor C): biochemical pActivity 4.82
- SMN1 (survival of motor neuron 1, telomeric): biochemical pActivity 4.95
- TP53 (tumor protein p53): biochemical pActivity 5.55

Compound: WAY-345212
